heart valve disease
Xenopus tropicalis, Alliance of Genome Resources disease annotations

A heart disease involving one or more of the four valves of the heart (the aortic and mitral valves on the left and the pulmonary and tricuspid valves on the right).

Identifier: DOID:4079
Synonyms: heart valve diseases; Valvular Heart Disease; Valvular Heart Diseases
Parent terms: is a heart disease
Child terms with annotated genes: tricuspid valve disease (2); rheumatic heart disease (24); pulmonary valve disease (35); mitral valve disease (15); aortic valve disease (194); Heart Valve Prolapse (11); Cardiac Valvular Dysplasia (3)
Evidence codes: IEA electronic annotation

Associated genes (18):
- mmp9.2 (matrix metallopeptidase 9 gene 2): marker via orthology, IEA based on MMP9 (Hsa)
- nodal5.4 (nodal homolog 5, gene 4): implicated via orthology, IEA based on NODAL (Hsa)
- nodal2 (nodal homolog 2): implicated via orthology, IEA based on NODAL (Hsa)
- ace (angiotensin I converting enzyme): implicated via orthology, IEA based on ACE (Hsa)
- lrp5 (LDL receptor related protein 5): marker via orthology, IEA based on LRP5 (Hsa)
- tnf (tumor necrosis factor): implicated via orthology, IEA based on Tnf (Mmu)
- nodal5.5 (nodal homolog 5, gene 5): implicated via orthology, IEA based on NODAL (Hsa)
- col1a2 (collagen type I alpha 2): implicated via orthology, IEA based on COL1A2 (Hsa)
- nodal3.4 (nodal homolog 3, gene 4): implicated via orthology, IEA based on NODAL (Hsa)
- nodal6 (nodal homolog 6): implicated via orthology, IEA based on NODAL (Hsa)
- nodal3.2 (nodal homolog 3, gene 2): implicated via orthology, IEA based on NODAL (Hsa)
- LOC100490072: implicated via orthology, IEA based on NODAL (Hsa)
- htr2b (5-hydroxytryptamine (serotonin) receptor 2B, G protein-coupled): implicated via orthology, IEA based on Htr2b (Rno)
- galnt1 (polypeptide N-acetylgalactosaminyltransferase 1): implicated via orthology, IEA based on Galnt1 (Mmu)
- nodal1 (nodal homolog 1): implicated via orthology, IEA based on NODAL (Hsa)
- mmp2 (matrix metallopeptidase 2): marker via orthology, IEA based on MMP2 (Hsa)
- nodal (nodal growth differentiation factor): implicated via orthology, IEA based on NODAL (Hsa)
- nodal5 (nodal homolog 5): implicated via orthology, IEA based on NODAL (Hsa)

Further genes annotated to more specific terms (250):
hira ctsg lztr1 trim63 egfr map1lc3a fbn1 slc25a4 ndufa7 bambi LOC100493121 gja1 tnnt2 mmp1 coa5 ncf1 zeb2 ttn smad6 ntf3 braf eno3 gtf2i myh4l LOC100485637
meis2 cyp1b1 mthfd1 coa6 myl11 myh13 ndufs2 sh3pxd2b capn2 cripto.2 dnah5 actc1 myo6 flnc acta2 nkx2-5 ptpn1 krasl eif4h stim2 erbb2 calm2 il6 cox15 bax
LOC101730386 ccn2 cd40lg igf1r clec4ml dnmt1 fzd9 dchs1 myh15 becn1 pln nop2 tdgf1.3 notch1 dzip1 agt cyp4f2 bcl2 myl2 flt4 LOC100495802 dlg4 bud23 actb raf1
mhc2-dab gsn gja5 rcc1l myoz2 cyp4f22 baz1b mgp tbx20 mks1 tcap nppc cacna1c cd36l cd36 fkbp6 mybpc3 alpk3 ahr cav3 timp2 acad9 tpm1 myh7l nos3
myh3 ctsl nrp1 LOC100495065 ift88 bmp10 trmt5 popdc1 fhl1 actg1 sos1 socs1 clip2 fads2 mhc1-uaa zfpm2 ptpn11 mhc2-daa col1a1 pkd1 sp7 gtf2ird1 invs gata6 LOC101730384
vwf lef1 kras cacnb2 dock1 gata4 myh4 mypn rfc2 csrp3 snai1 myl3 lamp2 exoc5 il10 nras ephx2 gata5 myh8 myh7b jph2 lmna flna hey2 vcl
tnni3 adgrl4 hmox1 cox6b1 LOC100495212 myh2 myl9 cyp1a1 cs cav3.2 mthfr hras klhl24 cav1 LOC116408818 ppp3cb bmpr1a ankrd1 LOC100494903 mtpn pld2 pepd gtpbp3 igf1 corin
nppa fzd3 hspd1 ace2 gapdh cited2 LOC108644500 fto ctf1 fgf8 apob limk2 fnip1 xirp1 wdr1 adrb1 tbx1 orai2 lox LOC100495968 jarid2 nf1 LOC100494743 tnnc1 tshr
rfc5 eln1 vcam1 myl10 pld1 nfatc1 sdhd col3a1 zeb1 casq2 src esr2 fhod3 des nmnat2 elac2 ucn prkag2 edn1 twist1 mhc1-uca robo4 enpp1 map3k7 adamts19
limk1 myl7 sco1 sco2 retn.3 lgals3 inhba dnajc30 stim1 mbl2 nexn adm vdr klhl41 casp3.2 orai1 calm1 rbpj tnfrsf11b egr1 slc25a5 jag1 nsun5 phc1 ogt
